membrane fusion (GO:0061025)
Caenorhabditis elegans, WormEnrichr library GO Biological Process AutoRIF

Set type: genes linked to the term through PubMed papers that mention both

Genes (128):
- act-5 (Actin)
- aff-1 (Cell fusion protein aff-1)
- anoh-1 (Anoctamin)
- anoh-2 (Anoctamin)
- arl-8 (ADP-ribosylation factor-like protein 8B)
- atfs-1 (Stress activated transcription factor atfs-1)
- atg-3 (Ubiquitin-like-conjugating enzyme ATG3)
- atg-7 (Ubiquitin-like modifier-activating enzyme ATG7)
- bli-3 (Dual oxidase 1)
- C27B7.7 (Ig-like and fibronectin type-III domain-containing protein C27B7.7)
- C35A11.4 (Major facilitator superfamily (MFS) profile domain-containing protein)
- cav-1 (Caveolin;Caveolin-1)
- cav-2 (Caveolin-2)
- cdc-42 (Cell division control protein 42 homolog)
- cdk-1 (Cyclin-dependent kinase 1)
- cdk-4 (Cyclin-dependent kinase 4 homolog)
- ced-10 (Ras-related protein ced-10)
- ced-6 (Cell death protein 6)
- ced-7 (ABC transporter ced-7;ABC transporter domain-containing protein)
- ced-8 (Cell death abnormality protein 8)
- clh-1 (CBS domain-containing protein)
- cnb-1 (EF-hand domain-containing protein;Protein phosphatase 2B regulatory subunit cnb-1)
- cpna-1 (Copine family protein 1)
- crn-6 (Cell death-related nuclease 6)
- cye-1 (G1/S-specific cyclin-E)
- daf-16 (Forkhead box protein O)
- daf-2 (Insulin-like receptor subunit beta;Protein kinase domain-containing protein;receptor protein-tyrosine kinase)
- daf-4 (Cell surface receptor daf-4;Serine/threonine-protein kinase receptor;receptor protein serine/threonine kinase)
- dma-1 (LRRCT domain-containing protein)
- dnj-14 (J domain-containing protein)
- doxa-1 (Dual oxidase maturation factor 1)
- dyn-1 (Dynamin)
- eat-3 (Dynamin-like GTPase OPA1, mitochondrial)
- eff-1 (Protein kinase domain-containing protein)
- egl-19 (Voltage-dependent L-type calcium channel subunit alpha)
- exoc-8 (Exocyst component Exo84 C-terminal domain-containing protein;PH domain-containing protein)
- F13B12.2 (Major facilitator superfamily (MFS) profile domain-containing protein)
- F35A5.8 (BAR domain-containing protein;SH3 domain-containing GRB2-like protein B1)
- F48E3.2 (Major facilitator superfamily (MFS) profile domain-containing protein)
- F53H8.3 (Major facilitator superfamily (MFS) profile domain-containing protein)
- fath-1 (Fatty acid 2-hydroxylase)
- fbl-1 (Fibulin-1)
- fdgt-1 (Facilitated glucose transporter protein 1)
- ftt-2 (14-3-3 domain-containing protein;14-3-3-like protein 2)
- fzo-1 (Transmembrane GTPase fzo-1)
- gar-3 (Muscarinic acetylcholine receptor gar-3)
- hpo-30 (Clc-like protein)
- inx-10 (Innexin;Innexin-10)
- inx-8 (Innexin-8)
- itsn-1 (Intersectin-1;SH3 domain-containing protein)
- K08F9.1 (Major facilitator superfamily (MFS) profile domain-containing protein)
- klp-6 (Kinesin-like protein)
- let-2 (Collagen alpha-2(IV) chain)
- lgg-1 (Protein lgg-1)
- lgg-2 (Protein lgg;Protein lgg-2)
- lim-9 (LIM domain protein;LIM zinc-binding domain-containing protein;Protein espinas)
- lin-39 (Homeobox protein lin-39)
- lit-1 (Serine/threonine kinase NLK)
- lov-1 (Location of vulva defective 1)
- lrr-1 (PIF1/LRR1 pleckstrin homology domain-containing protein)
- lsd-1 (Lysine-specific histone demethylase)
- mec-2 (Band 7 domain-containing protein;Mechanosensory protein 2)
- mig-17 (Metalloprotease mig-17)
- mig-18 (Abnormal cell migration protein 18)
- mlt-7 (Peroxidase mlt-7 light chain)
- mom-4 (Mitogen-activated protein kinase kinase kinase mom-4)
- myo-3 (Myosin-3)
- nhx-2 (Na(+)/H(+) exchanger protein 2)
- npr-1 (Neuropeptide receptor npr-1)
- nrf-5 (Nose resistant to fluoxetine protein 5)
- ogt-1 (UDP-N-acetylglucosamine--peptide N-acetylglucosaminyltransferase;protein O-GlcNAc transferase)
- osm-9 (Ion transport domain-containing protein)
- par-5 (14-3-3 domain-containing protein;14-3-3-like protein 1)
- par-6 (Partitioning defective protein 6)
- pat-6 (Paralyzed arrest at two-fold protein 6)
- pbo-1 (EF-hand domain-containing protein)
- pbo-4 (Na(+)/H(+) exchanger protein 7)
- pkc-3 (Protein kinase C-like 3)
- psr-1 (Bifunctional arginine demethylase and lysyl-hydroxylase psr-1;JmjC domain-containing protein)
- R09B5.11 (Facilitated glucose transporter homolog)
- rab-10 (Ras-related protein Rab-10)
- rab-5 (small monomeric GTPase)
- rab-6.1 (Ras-related protein rab-6.1)
- rab-7 (Ras-related protein Rab-7a)
- ral-1 (small monomeric GTPase)
- rme-1 (Dynamin-type G domain-containing protein)
- sand-1 (Vacuolar fusion protein MON1 homolog)
- scpl-1 (CTD small phosphatase-like protein 1)
- sec-8 (Exocyst complex component 4)
- sep-1 (Separin homolog sep-1)
- sma-6 (Serine/threonine-protein kinase receptor sma-6)
- snap-29 (Soluble NSF attachment protein 29)
- snb-1 (Synaptobrevin-1)
- snt-1 (C2 domain-containing protein;Synaptotagmin-1)
- snx-3 (Sorting nexin-3)
- snx-6 (PX domain-containing protein;Sorting nexin/Vps5-like C-terminal domain-containing protein)
- spd-2 (Spindle-defective protein 2)
- spe-12 (uncharacterized protein)
- spe-19 (CX domain-containing protein)
- spe-27 (Spermatocyte protein spe-27)
- spe-29 (uncharacterized protein)
- spe-42 (Dendritic cell-specific transmembrane protein-like domain-containing protein)
- spe-45 (Ig-like domain-containing protein)
- spe-46 (uncharacterized protein)
- spe-8 (Spermatocyte protein spe-8)
- spe-9 (Sperm transmembrane protein 9)
- spp-10 (Saposin B-type domain-containing protein)
- swip-10 (Metallo-beta-lactamase domain-containing protein 1)
- syx-4 (Putative syntaxin-4)
- tgn-38 (Trans-Golgi network integral membrane protein 2)
- toca-1 (Transducer of Cdc42-dependent actin assembly protein 1 homolog)
- toca-2 (Transducer of Cdc42-dependent actin assembly protein 2 homolog)
- try-5 (Trypsin-like protease try-5)
- tsp-15 (Tetraspanin-15)
- ttr-52 (Transthyretin-like protein 52)
- unc-2 (Voltage-dependent calcium channel type A subunit alpha-1)
- unc-26 (Synaptojanin)
- unc-41 (Putative stoned B-like protein)
- unc-57 (Endophilin-A homolog)
- unc-64 (Syntaxin-1A homolog)
- unc-96 (CRE-UNC-96 protein)
- vps-33.1 (Vacuolar protein sorting-associated protein 33A)
- vps-33.2 (Vacuolar protein sorting-associated protein 33B)
- vps-34 (Phosphatidylinositol 3-kinase catalytic subunit type 3)
- wrm-1 (Armadillo repeat-containing protein wrm-1)
- wve-1 (WH2 domain-containing protein;Wiskott-Aldrich syndrome protein family member)
- Y37A1A.3 (Major facilitator superfamily (MFS) profile domain-containing protein)
- Y61A9LA.1 (Major facilitator superfamily (MFS) profile domain-containing protein)
